aldehyde catabolic process
Homo sapiens, Harmonizome dataset GO Biological Process Annotations

The chemical reactions and pathways resulting in the breakdown of aldehydes, any organic compound with the formula R-CH=O. (Gene Ontology, GO_0046185)

Link: http://amigo.geneontology.org/amigo/term/GO:0046185
Set type: biological process
Association: gene-biological process associations from curated gene annotations
Measurement: association by literature curation

Genes (10):
ADH5 AGXT AGXT2 AKR1A1 ALDH3B1 ESD GPI HOGA1 PARK7 PDXP
